# PMC9838129-JEV2-11-12272-s003.xlsx-significant In KIT-EVs-Column19 KIT

Organism: Homo sapiens
Source: Enrichr library Rummagene kinases
Set type: gene sets mined from supplementary tables of open-access papers
Resource: https://rummagene.com/

Genes (163):
CDC42, DOCK11, CACYBP, RAB7A, RAB10, PDAP1, PLCB2, ANTXR2, ANXA6, GNB2, SEPTIN11, DIP2B, CD44, ITGA5, MYL6, OAS2, ALDOC, GNAQ, SNAP23, SLC44A1, PLIN3, CD81, TMC8, RPSA2, PDLIM5,
YKT6, ADD3, KRAS, LAIR2, CD59, CSK, CBR1, SLC3A2, ARF4, RFTN1, MFGE8, CAND1, ITGB1, PSME1, ESYT1, PDIA4, RPL7, PLSCR1, OSTF1, RALB, ITGA2B, SLC1A4, CSTB, SIGLEC6, BSG,
UGP2, TNIK, VPS25, EFR3A, ATP2B4, WASF2, GNAS, IQGAP2, MVB12A, MDH1, IQGAP1, AP2B1, PALM2AKAP2, FLNA, ATP1A1, MTPN, CD82, ARRDC1, AHNAK, RPSA, FCGR2B, DBI, GNAI3, CPNE1, TRPV2,
TPI1, TMBIM1, EPB41L1, ITGA4, ARHGDIB, RAP2B, GPI, GRK6, RAB5C, CCT7, S100A11, NUDC, CIB1, GNA13, FCGR2C, LAIR1, FCGR2A, IGSF8, SND1, PLXND1, KPNA2, ENO2, BTK, VPS28, ABCC4,
EFNB1, VAT1, FAH, SLC16A1, LAT, L1CAM, PAK1, RAB2A, CADM1, PAG1, F11R, TFRC, TAOK3, FDPS, ACSL4, GNB1, SH2D3C, PLEKHO2, SLC1A5, GNAI2, RAP2C, RDX, TBXT, CLTC, SCARB1,
HPGD, PLCB3, GDI2, RAB14, PLAUR, TXNIP, DDAH2, ENDOD1, CDCA3, SIRPA, SLC16A3, FLNB, DIAPH1, NRAS, RAB8A, NCSTN, MYO1C, MARK2, CD33, ITGA2, EPB41L2, LRRC57, STXBP2, ITGAV, SNX2,
TPBG, KIT, PRKCB, PLEKHO1, PGK1, CTTN, GOLGA7, EZR, INPP5D, TARS1, YES1, ZDHHC5, EHD2

Study: PMC9838129
